CCDC61 (Homo sapiens): relations recorded in curated interaction databases

CCDC61 interacts with ADD3 (IntAct) [PMID 31789463]; BIRC6 (IntAct) [PMID 31789463]; CCDC13 (IntAct) [PMID 24816561]; CCDC14 (IntAct/BioGRID) [PMID 26496610]; CCP110 (IntAct) [PMID 35709258]; CDC14A (IntAct/BioGRID) [PMID 27880917]; CEP131 (IntAct) [PMID 31789463]; CEP135 (IntAct/BioGRID) [PMID 26496610]; CEP162 (IntAct/BioGRID) [PMID 26638075]; CEP170 (IntAct) [PMID 31789463]; CEP290 (IntAct/BioGRID) [PMID 26638075]; CEP43 (IntAct/BioGRID) [PMID 26496610]; CIAO2B (IntAct) [PMID 31789463]; CLINT1 (IntAct) [PMID 31789463]; CSNK1E (IntAct/BioGRID) [PMID 26496610]; DIABLO (IntAct) [PMID 31789463]; DNAJB13 (BioGRID) [PMID 33957083]; DNAJB4 (BioGRID) [PMID 33957083]; EPB41L2 (IntAct) [PMID 31789463]; FAM184A (BioGRID) [PMID 33957083]; FHIP2A (IntAct) [PMID 34882091]; FHOD1 (IntAct) [PMID 31789463]; FOCAD (IntAct) [PMID 31789463]; HNRNPH1 (BioGRID) [PMID 26760575]; KIF7 (IntAct/BioGRID) [PMID 26496610].
CCDC61 interacts with MED4 (IntAct/BioGRID) [PMID 25281560]; MOB2 (BioGRID) [PMID 37536630]; MOB4 (BioGRID) [PMID 37536630]; NDC80 (BioGRID) [PMID 34079125]; NHLRC2 (BioGRID) [PMID 31594818]; NHSL3 (IntAct) [PMID 31789463]; OFD1 (IntAct/BioGRID) [PMID 26496610]; PCM1 (IntAct) [PMID 31789463]; PPP1CC (IntAct) [PMID 31789463]; PPP1R9B (IntAct) [PMID 31789463]; PPP2CB (IntAct/BioGRID) [PMID 26496610]; PPP2R5D (IntAct/BioGRID) [PMID 26496610]; PRKN (BioGRID) [PMID 35256949]; PRNP (BioGRID) [PMID 36543142]; RAI14 (IntAct) [PMID 31789463]; RYBP (IntAct) [PMID 34316702]; SLAIN2 (IntAct/BioGRID) [PMID 26496610]; SPECC1 (IntAct) [PMID 31789463]; SQSTM1 (BioGRID) [PMID 30581152]; SRPRA (IntAct/BioGRID) [PMID 26496610]; TNKS1BP1 (IntAct) [PMID 31789463]; TPTE2 (IntAct/BioGRID) [PMID 27880917]; TRIOBP (IntAct) [PMID 31789463]; UACA (IntAct) [PMID 31789463]; VASP (IntAct) [PMID 31789463].
CCDC61 interacts with YWHAB (IntAct) [PMID 31789463]; YWHAE (IntAct) [PMID 31789463]; YWHAG (IntAct) [PMID 31789463]; YWHAQ (IntAct) [PMID 31789463]; ZBTB33 (IntAct/BioGRID) [PMID 26496610].